Curated gene-disease associations, DisGeNET
Organism: Homo sapiens

OPTIC ATROPHY 11: YME1L1
OPTIC ATROPHY 2 (disorder): OPA2
OPTIC ATROPHY 4 (disorder): OPA4
OPTIC ATROPHY 5 (disorder): DNM1L, OPA5
OPTIC ATROPHY 6 (disorder): OPA6
OPTIC ATROPHY 7 (disorder): TMEM126A
OPTIC ATROPHY 8: OPA8
OPTIC ATROPHY 9: ACO2
OPTIC ATROPHY AND CATARACT, AUTOSOMAL DOMINANT: OPA3
OPTIC ATROPHY WITH OR WITHOUT DEAFNESS, OPHTHALMOPLEGIA, MYOPATHY, ATAXIA, AND NEUROPATHY: OPA1
OPTIC DISC ANOMALIES WITH RETINAL AND/OR MACULAR DYSTROPHY: SIX6
OROFACIAL CLEFT 1: NECTIN2, PVR
OROFACIAL CLEFT 10: SUMO1
OROFACIAL CLEFT 11: BMP4
OROFACIAL CLEFT 15: DLX4
OROFACIAL CLEFT 5: MSX1, SUMO1
OROFACIAL CLEFT 6, SUSCEPTIBILITY TO: IRF6
OROFACIAL CLEFT 8: TP63
OROFACIODIGITAL SYNDROME XIV: C2CD3
OROFACIODIGITAL SYNDROME XV: KIAA0753
OROFACIODIGITAL SYNDROME XVI: TMEM107
OROFACIODIGITAL SYNDROME XVII: INTU
OROFACIODIGITAL SYNDROME XVIII: IFT57
ORTHOSTATIC HYPOTENSION 1: DBH
ORTHOSTATIC HYPOTENSION 2: CYB561
OSLER-RENDU-WEBER SYNDROME 2: ACVRL1
OSSIFICATION OF THE POSTERIOR LONGITUDINAL LIGAMENT OF SPINE: ENPP1
OSTEOARTHRITIS SUSCEPTIBILITY 1: FRZB
OSTEOARTHRITIS SUSCEPTIBILITY 2: MATN3
OSTEOCHONDRODYSPLASIA, COMPLEX LETHAL, SYMOENS-BARNES-GISTELINCK TYPE: TAPT1
OSTEOFIBROUS DYSPLASIA, SUSCEPTIBILITY TO: MET, TBC1D32
OSTEOGENESIS IMPERFECTA, TYPE IX (disorder): PPIB
OSTEOGENESIS IMPERFECTA, TYPE X: SERPINH1
OSTEOGENESIS IMPERFECTA, TYPE XI: FKBP10
OSTEOGENESIS IMPERFECTA, TYPE XII: SP7
OSTEOGENESIS IMPERFECTA, TYPE XIII: BMP1
OSTEOGENESIS IMPERFECTA, TYPE XIV: TMEM38B
OSTEOGENESIS IMPERFECTA, TYPE XIX: MBTPS2
OSTEOGENESIS IMPERFECTA, TYPE XV: WNT1
OSTEOGENESIS IMPERFECTA, TYPE XVI: CREB3L1
